Pyomyositis
Homo sapiens, Harmonizome dataset DISEASES Text-mining Gene-Disease Association Evidence Scores 2025

Set type: disease
Association: gene-disease associations from automated text-mining of biomedical literature
Measurement: association by text-mining

Genes (31):
CRP, CKMT2, CKMT1B, CKB, CKM, PIK3C2A, MB, NUCB1, SETBP1, EPHX2, EDNRB, FASTK, CD4, NR4A1, CDC27, FUT2, PPP3CA, MYOM2, PLK4, INS, C5AR1, ALB, GPT, F2, MSRA,
SLC50A1, LYPD4, TRIM33, GUK1, LDHAL6A, LDHAL6B
